Tfap2c (transcription factor AP-2, gamma) (part 4 of 4)
Mus musculus, TFLink, small- and large-scale evidence

Targets, continued:
Sema6b, Sema6c, Sema6d, Sema7a, Senp1, Senp3, Senp5, Senp6, Senp7, Senp8, Sephs1, Sephs2, Sepsecs, Septin1, Septin10, Septin11, Septin12, Septin2, Septin3, Septin4, Septin5, Septin6, Septin7, Septin8, Septin9,
Serac1, Serf1, Serf2, Sergef, Serhl, Serinc1, Serinc2, Serinc3, Serinc4, Serinc5, Serp1, Serp2, Serpina1f, Serpina3a, Serpina9, Serpinb5, Serpinb6a, Serpinb6b, Serpinb6c, Serpinb8, Serpinb9, Serpinb9b, Serpinb9d, Serpinc1, Serpine1,
Serpine2, Serpinf1, Serpinf2, Serpinh1, Serpini1, Sertad1, Sertad2, Sertad3, Sertad4, Sertm1, Sesn1, Sesn3, Sestd1, Set, Setbp1, Setd1a, Setd1b, Setd2, Setd3, Setd5, Setd6, Setd7, Setdb2, Setx, Sez6,
Sez6l, Sez6l2, Sf1, Sf3a1, Sf3a2, Sf3a3, Sf3b1, Sf3b3, Sf3b4, Sf3b5, Sf3b6, Sfi1, Sfmbt1, Sfmbt2, Sfn, Sfr1, Sfrp1, Sfrp2, Sfrp4, Sfrp5, Sfswap, Sft2d1, Sft2d2, Sftpa1, Sftpb,
Sftpc, Sfxn1, Sfxn2, Sfxn3, Sfxn4, Sfxn5, Sgca, Sgcd, Sgce, Sgcg, Sgf29, Sgip1, Sgk1, Sgk2, Sgk3, Sgms1, Sgms2, Sgo1, Sgo2b, Sgpl1, Sgpp1, Sgpp2, Sgsh, Sgsm1, Sgsm2,
Sgsm3, Sgta, Sgtb, Sh2b1, Sh2b2, Sh2b3, Sh2d1a, Sh2d3c, Sh2d4a, Sh2d4b, Sh2d5, Sh2d6, Sh2d7, Sh3bgr, Sh3bgrl, Sh3bgrl2, Sh3bgrl3, Sh3bp1, Sh3bp2, Sh3bp4, Sh3bp5, Sh3bp5l, Sh3d19, Sh3gl1, Sh3gl2,
Sh3gl3, Sh3glb1, Sh3glb2, Sh3kbp1, Sh3pxd2a, Sh3pxd2b, Sh3rf1, Sh3rf2, Sh3rf3, Sh3tc1, Sh3tc2, Sh3yl1, Shank1, Shank2, Shank3, Sharpin, Shb, Shc1, Shc2, Shc3, Shc4, Shcbp1l, Shd, She, Shf,
Shfl, Shh, Shisa2, Shisa3, Shisa4, Shisa5, Shisa6, Shisa7, Shisa9, Shisal1, Shisal2a, Shkbp1, Shld1, Shld2, Shmt1, Shoc2, Shox2, Shprh, Shq1, Shroom1, Shroom2, Shroom3, Shroom4, Siae, Siah1a,
Siah1b, Siah2, Sidt1, Sidt2, Sigirr, Siglec15, Siglec5, Siglece, Siglecg, Siglecl2, Sigmar1, Sik1, Sik2, Sik3, Sike1, Sil1, Sim1, Sim2, Simc1, Sin3a, Sin3b, Sinhcaf, Sipa1, Sipa1l1, Sipa1l3,
Sir2l1, Siral2, Sirpa, Sirt1, Sirt2, Sirt3, Sirt4, Sirt6, Sirt7, Siva1, Six1, Six2, Six4, Six5, Six6, Ska3, Skap1, Skap2, Ski, Skic2, Skic3, Skic8, Skil, Skor2, Skp1,
Skp2, Sla, Slain1, Slain2, Slbp, Slc10a3, Slc10a4, Slc10a4-ps, Slc10a7, Slc11a1, Slc11a2, Slc12a2, Slc12a3, Slc12a4, Slc12a5, Slc12a6, Slc12a7, Slc12a8, Slc12a9, Slc13a2, Slc13a3, Slc13a4, Slc13a5, Slc14a1, Slc15a1,
Slc15a2, Slc15a4, Slc15a5, Slc16a1, Slc16a10, Slc16a11, Slc16a12, Slc16a14, Slc16a2, Slc16a3, Slc16a5, Slc16a6, Slc16a8, Slc16a9, Slc17a1, Slc17a5, Slc17a6, Slc17a7, Slc17a8, Slc17a9, Slc18a1, Slc18a2, Slc18a3, Slc18b1, Slc19a1,
Slc19a2, Slc19a3, Slc1a1, Slc1a2, Slc1a3, Slc1a4, Slc1a5, Slc1a6, Slc1a7, Slc20a1, Slc20a2, Slc22a12, Slc22a14, Slc22a15, Slc22a16, Slc22a21, Slc22a23, Slc22a4, Slc22a5, Slc22a8, Slc23a1, Slc23a2, Slc23a4, Slc24a1, Slc24a2,
Slc24a3, Slc24a4, Slc24a5, Slc25a1, Slc25a10, Slc25a11, Slc25a12, Slc25a13, Slc25a14, Slc25a15, Slc25a16, Slc25a17, Slc25a2, Slc25a22, Slc25a23, Slc25a24, Slc25a25, Slc25a26, Slc25a27, Slc25a28, Slc25a29, Slc25a3, Slc25a30, Slc25a31, Slc25a32,
Slc25a33, Slc25a35, Slc25a36, Slc25a38, Slc25a39, Slc25a4, Slc25a40, Slc25a42, Slc25a43, Slc25a44, Slc25a5, Slc25a51, Slc25a53, Slc25a54, Slc26a10, Slc26a11, Slc26a2, Slc26a5, Slc26a9, Slc27a1, Slc27a2, Slc27a3, Slc27a4, Slc27a5, Slc27a6,
Slc28a3, Slc29a1, Slc29a2, Slc29a3, Slc29a4, Slc2a1, Slc2a12, Slc2a13, Slc2a3, Slc2a4, Slc2a5, Slc2a6, Slc2a9, Slc30a1, Slc30a10, Slc30a2, Slc30a3, Slc30a4, Slc30a5, Slc30a6, Slc30a7, Slc30a8, Slc30a9, Slc31a1, Slc31a2,
Slc33a1, Slc34a2, Slc34a3, Slc35a1, Slc35a2, Slc35a3, Slc35a4, Slc35a5, Slc35b1, Slc35b2, Slc35b3, Slc35b4, Slc35c1, Slc35d1, Slc35d2, Slc35d3, Slc35e1, Slc35e2, Slc35e3, Slc35f3, Slc35f4, Slc35f5, Slc35f6, Slc35g1, Slc35g2,
Slc35h1, Slc36a1, Slc36a4, Slc37a1, Slc37a2, Slc37a3, Slc37a4, Slc38a1, Slc38a10, Slc38a11, Slc38a12, Slc38a2, Slc38a3, Slc38a6, Slc38a7, Slc38a8, Slc38a9, Slc39a1, Slc39a11, Slc39a13, Slc39a14, Slc39a3, Slc39a5, Slc39a6, Slc39a7,
Slc39a8, Slc39a9, Slc3a2, Slc40a1, Slc41a1, Slc41a2, Slc41a3, Slc43a1, Slc43a2, Slc43a3, Slc44a1, Slc44a2, Slc44a3, Slc44a4, Slc44a5, Slc45a1, Slc45a3, Slc45a4, Slc46a1, Slc46a3, Slc47a1, Slc47a2, Slc48a1, Slc49a3, Slc49a4,
Slc4a1, Slc4a11, Slc4a1ap, Slc4a2, Slc4a3, Slc4a4, Slc4a5, Slc4a7, Slc4a8, Slc50a1, Slc52a2, Slc52a3, Slc5a11, Slc5a2, Slc5a3, Slc5a6, Slc5a8, Slc5a9, Slc60a1, Slc60a2a, Slc60a2b, Slc60a2c, Slc66a1, Slc66a2, Slc66a3,
Slc67a1, Slc67a2, Slc68a1, Slc68a2, Slc6a1, Slc6a11, Slc6a12, Slc6a13, Slc6a15, Slc6a16, Slc6a17, Slc6a19, Slc6a2, Slc6a20a, Slc6a20b, Slc6a21, Slc6a3, Slc6a4, Slc6a6, Slc6a7, Slc6a8, Slc6a9, Slc71a2, Slc72a1, Slc75a1,
Slc7a1, Slc7a10, Slc7a11, Slc7a15, Slc7a2, Slc7a3, Slc7a4, Slc7a5, Slc7a6, Slc7a6os, Slc7a7, Slc7a8, Slc7a9, Slc8a2, Slc8a3, Slc8b1, Slc9a1, Slc9a2, Slc9a3, Slc9a5, Slc9a6, Slc9a7, Slc9a8, Slc9a9, Slc9b1,
Slc9b2, Slc9c1, Slc9d1, Slco2a1, Slco3a1, Slco4a1, Slco4c1, Slco5a1, Slf1, Slf2, Slfn1, Slfn3, Slfn4, Slfn5, Slfn9, Slfnl1, Slirp, Slit1, Slit2, Slit3, Slitrk2, Slitrk3, Slitrk4, Slitrk5, Slk,
Slmap, Sln, Slpi, Sltm, Slx1b, Slx4, Slx4ip, Slx9, Smad2, Smad3, Smad4, Smad5, Smad6, Smad7, Smad9, Smagp, Smap1, Smarca1, Smarca4, Smarca5, Smarcad1, Smarcal1, Smarcb1, Smarcc1, Smarcc2,
Smarcd1, Smarcd2, Smarcd3, Smarce1, Smc1a, Smc2, Smc3, Smc4, Smc5, Smc6, Smchd1, Smco1, Smco2, Smco3, Smco4, Smcr8, Smdt1, Smg1, Smg5, Smg6, Smg7, Smg8, Smg9, Smim1, Smim10l1,
Smim10l2a, Smim11, Smim12, Smim13, Smim14, Smim17, Smim19, Smim20, Smim22, Smim23, Smim24, Smim26, Smim29, Smim31, Smim33, Smim35, Smim41, Smim5, Smim7, Smim8, Smlr1, Smn1, Smndc1, Smo, Smoc2,
Smok2a, Smok3a, Smok3b, Smox, Smpd1, Smpd2, Smpd3, Smpd4, Smpd5, Smpx, Sms, Smtn, Smtnl2, Smu1, Smurf1, Smurf2, Smyd2, Smyd4, Smyd5, Snai2, Snai3, Snap23, Snap25, Snap29, Snap47,
Snap91, Snapc1, Snapc2, Snapc3, Snapc4, Snapc5, Snapin, Snca, Sncaip, Sncb, Sncg, Snd1, Sned1, Snf8, Snhg11, Snhg16, Snip1, Snn, Snorc, Snrk, Snrnp200, Snrnp25, Snrnp27, Snrnp35, Snrnp40,
Snrnp48, Snrnp70, Snrpa, Snrpa1, Snrpb2, Snrpc, Snrpd1, Snrpd2, Snrpd3, Snrpe, Snrpg, Snta1, Sntb1, Sntb2, Sntg1, Sntg2, Snupn, Snw1, Snx1, Snx10, Snx11, Snx12, Snx13, Snx14, Snx15,
Snx16, Snx17, Snx18, Snx19, Snx2, Snx21, Snx22, Snx24, Snx25, Snx29, Snx3, Snx30, Snx31, Snx32, Snx33, Snx5, Snx6, Snx7, Snx8, Snx9, Soat1, Soat2, Sobp, Socs1, Socs2,
Socs3, Socs4, Socs5, Socs6, Socs7, Sod1, Sohlh1, Sohlh2, Son, Sorbs2, Sorbs3, Sorcs1, Sorcs3, Sord, Sorl1, Sort1, Sos1, Sos2, Sowahb, Sowahc, Sowahd, Sox10, Sox11, Sox12, Sox13,
Sox14, Sox15, Sox17, Sox18, Sox21, Sox30, Sox4, Sox5, Sox6, Sox7, Sox8, Sox9, Sp1, Sp100, Sp110, Sp2, Sp3, Sp4, Sp5, Sp6, Sp7, Sp9, Spa17, Spaca1, Spaca3,
Spaca4, Spaca5, Spaca6, Spaca7b, Spaca9, Spag1, Spag16, Spag4, Spag5, Spag6, Spag7, Spag9, Sparc, Spart, Spast, Spata1, Spata13, Spata16, Spata17, Spata18, Spata19, Spata2, Spata20, Spata21, Spata22,
Spata24, Spata2l, Spata3, Spata31d1e, Spata31e2, Spata32, Spata33, Spata6, Spata6l, Spata7, Spats1, Spats2, Spats2l, Spc24, Spc25, Spcs1, Spcs2, Spcs3, Spdef, Spdl1, Spdya, Spdye4a, Spdye4b, Specc1, Specc1l,
Spef1, Spef1l, Spef2, Speg, Spem1, Spesp1, Spg11, Spg7, Sphk1, Sphk2, Sphkap, Spi1, Spice1, Spidr, Spin1, Spin2c, Spin2d, Spin4, Spink10, Spink2, Spint1, Spint2, Spint5, Spire2, Spmap2l,
Spmip11, Spmip6, Spmip7, Spmip8, Spns1, Spns2, Spo11, Spock1, Spock2, Spock3, Spon1, Spon2, Spop, Spopl, Spout1, Spp1, Spp2, Sppl2b, Sppl3, Spred1, Spred3, Spring1, Sprn, Sprr2d, Sprtn,
Spry1, Spry2, Spry4, Spryd3, Spryd4, Spryd7, Spsb1, Spsb2, Spsb3, Spsb4, Sptan1, Sptb, Sptbn1, Sptbn4, Sptlc1, Sptlc2, Sptssa, Spx, Spz1, Sqle, Sqor, Sqstm1, Sra1, Src, Srcap,
Srcin1, Srd5a1, Srd5a3, Srebf1, Srebf2, Srek1ip1, Srf, Srfbp1, Srgap1, Srgap2, Srgap3, Srgn, Sri, Srl, Srm, Srms, Srp14, Srp19, Srp68, Srp72, Srp9, Srpk1, Srpk2, Srpk3, Srpra,
Srprb, Srpx, Srr, Srrd, Srrm1, Srrm2, Srrm3, Srrm4, Srrt, Srsf1, Srsf10, Srsf11, Srsf12, Srsf2, Srsf3, Srsf4, Srsf5, Srsf6, Srsf7, Srsf9, Srxn1, Ss18, Ss18l1, Ssb, Ssbp1,
Ssbp2, Ssbp3, Ssc4d, Ssc5d, Ssh1, Ssh2, Ssh3, Ssmem1, Sspn, Sspo, Ssr1, Ssr2, Ssr3, Ssr4, Ssrp1, Sstr2, Sstr3, Sstr5, Ssu2, Ssu72, Ssx2ip, St13, St14, St18, St3gal2,
St3gal3, St3gal4, St3gal5, St3gal6, St6gal1, St6gal2, St6galnac2, St6galnac3, St6galnac4, St6galnac5, St6galnac6, St7, St7l, St8sia1, St8sia2, St8sia3, St8sia4, St8sia5, St8sia6, Stab1, Stab2, Stac, Stac2, Stac3, Stag1,
Stag2, Stag3, Stam, Stam2, Stambpl1, Stap1, Stard10, Stard13, Stard3, Stard3nl, Stard4, Stard5, Stard6, Stard7, Stard8, Stard9, Stat3, Stat5a, Stat5b, Stat6, Stau1, Stau2, Stbd1, Stc2, Steap1,
Steap2, Steap3, Steap4, Stil, Stim1, Stim2, Stimate, Stip1, Stk10, Stk11, Stk11ip, Stk16, Stk24, Stk25, Stk26, Stk3, Stk31, Stk32a, Stk32b, Stk32c, Stk33, Stk35, Stk36, Stk38, Stk38l,
Stk39, Stk4, Stk40, Stkld1, Stmn1, Stmn4, Stn1, Stom, Stoml1, Stoml2, Ston1, Ston2, Stox1, Stox2, Stpg1, Stpg2, Stpg3, Stpg4, Stra6, Strada, Stradb, Strap, Strbp, Strip1, Strip2,
Strn4, Stt3a, Stt3b, Stub1, Stum, Stx11, Stx12, Stx16, Stx17, Stx18, Stx1a, Stx1b, Stx2, Stx3, Stx4a, Stx5a, Stx6, Stx7, Stx8, Stxbp1, Stxbp2, Stxbp3, Stxbp4, Stxbp5, Stxbp5l,
Stxbp6, Styk1, Styx, Styxl1, Sub1, Sucla2, Suclg2, Suco, Suds3, Sufu, Sugct, Sugp1, Sugp2, Sugt1, Sulf1, Sulf2, Sult2a4, Sult2a7, Sult2b1, Sult5a1, Sumf1, Sumf2, Sumo1, Sumo2, Sumo3,
Sun1, Sun2, Sun3, Suox, Supt16, Supt20, Supt3, Supt4a, Supt5, Supt6, Supt7l, Supv3l1, Surf1, Surf2, Surf4, Surf6, Susd2, Susd3, Susd4, Susd5, Susd6, Suv39h1, Suv39h2, Suz12, Sv2a,
Sv2b, Sv2c, Svbp, Svil, Svip, Svop, Svopl, Svs5, Swi5, Swsap1, Swt1, Syap1, Sybu, Syce1, Syce1l, Syce2, Syce3, Sycn, Sycp1, Sycp2, Sycp2l, Sycp3, Syde1, Syde2, Syf2,
Syk, Sympk, Syn1, Syn3, Sync, Syncrip, Syndig1, Syndig1l, Syne1, Syne2, Syne3, Syne4, Syngap1, Syngr1, Syngr2, Syngr4, Synj1, Synj2, Synm, Synpo, Synpo2, Synpo2l, Synpr, Synrg, Syp,
Sypl1, Sypl2, Sys1, Syt1, Syt10, Syt11, Syt12, Syt13, Syt14, Syt15, Syt16, Syt2, Syt3, Syt4, Syt5, Syt6, Syt7, Syt8, Sytl1, Sytl4, Syvn1, Szrd1, Szt2, T, Tab1,
Tab2, Tab3, Tac1, Tacc1, Tacc2, Tacc3, Tacr1, Tacr2, Tada1, Tada2a, Tada2b, Tada3, Taf1, Taf10, Taf11, Taf12, Taf13, Taf15, Taf1a, Taf1c, Taf1d, Taf3, Taf4, Taf4b, Taf5,
Taf5l, Taf6, Taf6l, Taf7l, Taf7l2, Taf8, Taf9, Taf9b, Tafa3, Tafa4, Tafa5, Tagap, Tagln, Tagln2, Tagln3, Tal1, Tal2, Taldo1, Tamm41, Tanc1, Tanc2, Tango2, Tango6, Tank, Taok1,
Taok2, Taok3, Tap1, Tap2, Tapbp, Tapt1, Tarbp1, Tarbp2, Tardbp, Tars2, Tars3, Tas1r1, Tas1r3, Tas2r120, Tas2r143, Tasor, Tasp1, Tatdn1, Tatdn2, Tatdn3, Tax1bp1, Tax1bp3, Taz, Tbata, Tbc1d1,
Tbc1d10a, Tbc1d10b, Tbc1d10c, Tbc1d12, Tbc1d13, Tbc1d14, Tbc1d15, Tbc1d16, Tbc1d17, Tbc1d19, Tbc1d2, Tbc1d20, Tbc1d22a, Tbc1d22b, Tbc1d24, Tbc1d25, Tbc1d2b, Tbc1d31, Tbc1d32, Tbc1d4, Tbc1d5, Tbc1d7, Tbc1d8, Tbc1d8b, Tbc1d9,
Tbc1d9b, Tbca, Tbcb, Tbcc, Tbccd1, Tbcd, Tbce, Tbcel, Tbck, Tbk1, Tbkbp1, Tbl1x, Tbl1xr1, Tbl2, Tbl3, Tbp, Tbpl1, Tbr1, Tbrg1, Tbrg4, Tbx10, Tbx15, Tbx18, Tbx2, Tbx20,
Tbx3, Tbx4, Tbx5, Tbx6, Tbxa2r, Tbxas1, Tc2n, Tcaf1, Tcaf2, Tcaim, Tcam1, Tcea1, Tcea2, Tcea3, Tceal3, Tceal6, Tceal7, Tceal9, Tceanc, Tceanc2, Tcerg1l, Tcf12, Tcf15, Tcf19, Tcf21,
Tcf23, Tcf24, Tcf25, Tcf3, Tcf4, Tcf7, Tcf7l2, Tcfl5, Tchp, Tcim, Tcirg1, Tcl1, Tcn2, Tcof1, Tcp1, Tcp11, Tcp11l1, Tcp11l2, Tcta, Tcte2, Tctn1, Tctn3, Tdg, Tdh, Tdp1,
Tdp2, Tdpoz2, Tdpoz3, Tdrd1, Tdrd12, Tdrd3, Tdrd5, Tdrd6, Tdrd7, Tdrd9, Tdrkh, Tdrp, Tead2, Tead3, Tec, Tecpr1, Tecpr2, Tecr, Tedc1, Tedc2, Teddm2, Tef, Tefm, Tekt1, Tekt2,
Tekt3, Telo2, Ten1, Tenm1, Tenm2, Tenm3, Tenm4, Tent2, Tent4a, Tent4b, Tent5a, Tent5c, Tent5d, Tepsin, Terb1, Terb2, Terf1, Terf2, Terf2ip, Tert, Tes, Tesc, Tescl, Tesk1, Tesk2,
Tesmin, Tet1, Tet2, Tet3, Tex10, Tex101, Tex11, Tex12, Tex14, Tex15, Tex19.1, Tex2, Tex22, Tex26, Tex261, Tex264, Tex29, Tex30, Tex44, Tex52, Tex54, Tex9, Tfam, Tfap2b, Tfap2c,
Tfap4, Tfb1m, Tfb2m, Tfcp2l1, Tfdp1, Tfdp2, Tfe3, Tfeb, Tff1, Tff2, Tff3, Tfg, Tfip11, Tfpi, Tfpi2, Tfr2, Tfrc, Tgds, Tgfa, Tgfb1, Tgfb1i1, Tgfb2, Tgfb3, Tgfbi, Tgfbr1,
Tgfbr2, Tgfbr3, Tgfbr3l, Tgfbrap1, Tgif1, Tgif2, Tgm1, Tgm2, Tgm6, Tgs1, Tgtp1, Tgtp2, Th, Tha1, Thada, Thap1, Thap11, Thap12, Thap2, Thap3, Thap4, Thap7, Thbd, Thbs1, Thbs3,
Thbs4, Them4, Them7, Themis2, Thg1l, Thnsl1, Thnsl2, Thoc1, Thoc2, Thoc2l, Thoc6, Thoc7, Thop1, Thpo, Thra, Thrap3, Thrb, Thsd1, Thsd4, Thsd7a, Thsd7b, Thtpa, Thumpd2, Thumpd3, Thy1,
Thyn1, Tia1, Tial1, Tiam1, Ticam1, Ticam2, Tie1, Tifa, Tigar, Tigd2, Tigd3, Tigd5, Tigit, Timcc, Timd2, Timeless, Timm10, Timm10b, Timm17a, Timm17b, Timm21, Timm22, Timm23, Timm29, Timm44,
Timm50, Timm8a1, Timm8a2, Timm8b, Timmdc1, Timp1, Timp2, Timp3, Timp4, Tinagl1, Tiparp, Tipin, Tiprl, Tirap, Tjap1, Tjp1, Tjp2, Tjp3, Tk1, Tk2, Tkt, Tktl1, Tktl2, Tlcd1, Tlcd2,
Tlcd3a, Tlcd5, Tldc2, Tle1, Tle2, Tle3, Tle4, Tle5, Tle6, Tlk1, Tlk2, Tll2, Tln1, Tln2, Tlnrd1, Tlr2, Tlr5, Tlx2, Tlx3, Tm2d1, Tm2d2, Tm2d3, Tm4sf1, Tm4sf5, Tm6sf1,
Tm6sf2, Tm7sf2, Tm7sf3, Tm9sf1, Tm9sf2, Tm9sf3, Tm9sf4, Tm9sf5, Tma16, Tma7, Tmbim1, Tmbim4, Tmbim6, Tmc2, Tmc4, Tmc5, Tmc6, Tmc7, Tmc8, Tmcc1, Tmcc2, Tmcc3, Tmco1, Tmco4, Tmco6,
Tmed1, Tmed10, Tmed2, Tmed3, Tmed4, Tmed5, Tmed6, Tmed7, Tmed9, Tmeff1, Tmeff2, Tmem106a, Tmem106b, Tmem106c, Tmem107, Tmem108, Tmem109, Tmem11, Tmem114, Tmem115, Tmem116, Tmem117, Tmem119, Tmem120a, Tmem120b,
Tmem121, Tmem121b, Tmem123, Tmem125, Tmem126a, Tmem126b, Tmem127, Tmem128, Tmem129, Tmem130, Tmem131, Tmem131l, Tmem132a, Tmem132b, Tmem132c, Tmem132d, Tmem132e, Tmem135, Tmem138, Tmem139, Tmem140, Tmem141, Tmem143, Tmem144, Tmem145,
Tmem147, Tmem14a, Tmem14c, Tmem150a, Tmem150c, Tmem151a, Tmem154, Tmem158, Tmem160, Tmem161a, Tmem161b, Tmem163, Tmem164, Tmem165, Tmem167, Tmem167b, Tmem168, Tmem169, Tmem170, Tmem170b, Tmem171, Tmem175, Tmem176a, Tmem176b, Tmem177,
Tmem178, Tmem178b, Tmem179, Tmem179b, Tmem18, Tmem181a, Tmem183a, Tmem184a, Tmem184b, Tmem185b, Tmem186, Tmem19, Tmem191, Tmem196, Tmem198, Tmem198b, Tmem200b, Tmem200c, Tmem201, Tmem203, Tmem204, Tmem205, Tmem208, Tmem209, Tmem214,
Tmem215, Tmem216, Tmem217, Tmem218, Tmem219, Tmem220, Tmem221, Tmem222, Tmem223, Tmem229a, Tmem229b, Tmem230, Tmem233, Tmem234, Tmem235, Tmem237, Tmem238, Tmem238l, Tmem239, Tmem240, Tmem242, Tmem243, Tmem247, Tmem248, Tmem25,
Tmem255a, Tmem256, Tmem258, Tmem259, Tmem26, Tmem260, Tmem263, Tmem265, Tmem266, Tmem267, Tmem268, Tmem270, Tmem271rt, Tmem275, Tmem33, Tmem35b, Tmem38a, Tmem38b, Tmem39a, Tmem39b, Tmem40, Tmem41a, Tmem41b, Tmem42, Tmem43,
Tmem44, Tmem45a, Tmem45b, Tmem47, Tmem50b, Tmem51, Tmem52, Tmem53, Tmem54, Tmem59, Tmem60, Tmem62, Tmem63a, Tmem63b, Tmem63c, Tmem64, Tmem65, Tmem67, Tmem68, Tmem72, Tmem74, Tmem74b, Tmem79, Tmem80, Tmem82,
Tmem86a, Tmem87a, Tmem87b, Tmem88, Tmem8b, Tmem9, Tmem91, Tmem94, Tmem95, Tmem97, Tmem98, Tmem9b, Tmf1, Tmie, Tmigd3, Tmod1, Tmod2, Tmod4, Tmpo, Tmppe, Tmprss11a, Tmprss12, Tmprss13, Tmprss2, Tmprss3,
Tmprss4, Tmprss5, Tmprss6, Tmprss9, Tmsb10, Tmsb15l, Tmsb4x, Tmt1a, Tmtc1, Tmtc2, Tmtc3, Tmtc4, Tmub1, Tmub2, Tmx1, Tmx2, Tmx4, Tnc, Tnfaip1, Tnfaip2, Tnfaip3, Tnfaip8, Tnfaip8l1, Tnfaip8l3, Tnfrsf11a,
Tnfrsf11b, Tnfrsf12a, Tnfrsf13b, Tnfrsf13c, Tnfrsf1a, Tnfrsf1b, Tnfrsf22, Tnfrsf25, Tnfrsf26, Tnfrsf8, Tnfrsf9, Tnfsf10, Tnfsf11, Tnfsf12, Tnfsf13, Tnfsf14, Tnfsf9, Tnfsfm13, Tnik, Tnip1, Tnip2, Tnk1, Tnk2, Tnks, Tnks2,
Tnnc2, Tnni1, Tnni2, Tnni3, Tnnt1, Tnnt2, Tnpo1, Tnpo2, Tnpo3, Tnr, Tnrc18, Tnrc6b, Tnrc6c, Tns1, Tns2, Tns3, Tns4, Tob1, Tob2, Toe1, Togaram1, Togaram2, Tollip, Tom1, Tom1l1,
Tomm20l, Tomm22, Tomm34, Tomm40, Tomm40l, Tomm6, Tomm7, Tomm70a, Top1, Top1mt, Top2a, Top2b, Top3a, Top3b, Top6bl, Topaz1, Topbp1, Topors, Toporsl, Tor1a, Tor1aip1, Tor1aip2, Tor1b, Tor2a, Tor3a,
Tox, Tox2, Tox3, Tox4, Tpbg, Tpbgl, Tpcn1, Tpcn2, Tpd52, Tpd52l1, Tpd52l2, Tpgs2, Tph1, Tph2, Tpi1, Tpk1, Tpm1, Tpm2, Tpm3, Tpm4, Tpmt, Tpp2, Tppp, Tppp3, Tpr,
Tpra1, Tprg1l, Tprkb, Tprn, Tpsb2, Tpst1, Tpst2, Tpt1, Tpx2, Tra2a, Tra2b, Trabd, Trabd2b, Tradd, Traf1, Traf2, Traf3, Traf3ip2, Traf3ip3, Traf4, Traf5, Traf6, Traf7, Trafd1, Traip,
Traj46, Traj47, Traj6, Traj7, Traj9, Trak1, Trak2, Tram1, Tram2, Trank1, Trap1, Trappc1, Trappc10, Trappc11, Trappc12, Trappc13, Trappc14, Trappc2, Trappc2b, Trappc2l, Trappc3, Trappc4, Trappc5, Trappc6a, Trappc6b,
Trappc8, Trarg1, Trav13-1, Trav19, Trbj2-5, Trbj2-7, Trbv16, Trbv23, Trbv29, Trdmt1, Treh, Trem1, Trem2, Treml2, Treml4, Trex1, Trex2, Trf, Trgv3, Trh, Trhde, Trhr, Triap1, Trib1, Trib2,
Trib3, Tril, Trim10, Trim11, Trim12c, Trim13, Trim14, Trim15, Trim16, Trim17, Trim2, Trim23, Trim24, Trim25, Trim26, Trim27, Trim28, Trim3, Trim32, Trim34a, Trim35, Trim36, Trim37, Trim39, Trim41,
Trim44, Trim45, Trim46, Trim47, Trim50, Trim52, Trim54, Trim56, Trim58, Trim59, Trim6, Trim63, Trim66, Trim67, Trim68, Trim69, Trim7, Trim71, Trim8, Trim9, Trio, Triobp, Trip10, Trip11, Trip12,
Trip4, Trip6, Triqk, Trir, Trit1, Trmo, Trmt1, Trmt10a, Trmt11, Trmt112, Trmt13, Trmt1l, Trmt2a, Trmt2b, Trmt44, Trmt5, Trmt6, Trmt61a, Trmt9b, Trmu, Trnau1ap, Trnp1, Trnt1, Tro, Trp53,
Trp53bp1, Trp53bp2, Trp53i11, Trp53i13, Trp53inp1, Trp53inp2, Trp53rka, Trp53rkb, Trp53tg5, Trp73, Trpa1, Trpc1, Trpc2, Trpc4, Trpc4ap, Trpc5, Trpc6, Trpc7, Trpm1, Trpm2, Trpm3, Trpm4, Trpm5, Trpm6, Trpm7,
Trpm8, Trps1, Trpt1, Trpv2, Trpv3, Trpv4, Trpv5, Trrap, Trub2, Tsacc, Tsc1, Tsc2, Tsc22d1, Tsc22d2, Tsc22d3, Tsc22d4, Tsen15, Tsen2, Tsen34, Tsen54, Tsfm, Tsg101, Tsga10, Tsga10ip, Tshr,
Tshz1, Tshz2, Tshz3, Tsks, Tsku, Tsn, Tsnax, Tsnaxip1, Tspan11, Tspan12, Tspan13, Tspan14, Tspan15, Tspan17, Tspan18, Tspan2, Tspan3, Tspan32, Tspan33, Tspan4, Tspan5, Tspan6, Tspan7, Tspan9, Tspo,
Tspo2, Tspoap1, Tspyl2, Tspyl3, Tspyl4, Tspyl5, Tsr1, Tsr2, Tsr3, Tssc4, Tssk1b, Tssk2, Tssk3, Tssk6, Tst, Tstd1, Tstd2, Tstd3, Ttbk1, Ttc1, Ttc12, Ttc13, Ttc14, Ttc16, Ttc17,
Ttc19, Ttc21a, Ttc21b, Ttc22, Ttc23l, Ttc24, Ttc28, Ttc29, Ttc3, Ttc32, Ttc33, Ttc34, Ttc36, Ttc39a, Ttc39b, Ttc39c, Ttc39d, Ttc4, Ttc41, Ttc7, Ttc7b, Ttc8, Ttc9, Ttc9b, Ttf1,
Ttf2, Tti1, Ttk, Ttl, Ttll1, Ttll10, Ttll11, Ttll12, Ttll13, Ttll2, Ttll3, Ttll4, Ttll5, Ttll6, Ttll7, Ttll8, Ttll9, Ttn, Ttpa, Ttpal, Ttyh1, Ttyh2, Ttyh3, Tuba1a, Tuba1b,
Tuba1c, Tuba3a, Tuba4a, Tuba8, Tubb1, Tubb2a, Tubb2b, Tubb3, Tubb4b, Tubb5, Tubb6, Tubd1, Tube1, Tubg1, Tubg2, Tubgcp2, Tubgcp3, Tubgcp4, Tubgcp5, Tubgcp6, Tufm, Tuft1, Tulp1, Tulp2, Tulp3,
Tulp4, Tunar, Tusc1, Tusc2, Tusc3, Tut1, Tut4, Tut7, Tvp23a, Tvp23b, Twf2, Twist1, Twnk, Twsg1, Txlna, Txlnb, Txlng, Txn2, Txndc11, Txndc12, Txndc15, Txndc16, Txndc17, Txndc5, Txndc9,
Txnip, Txnl1, Txnl4a, Txnl4b, Txnrd1, Txnrd2, Tyms, Tyro3, Tyrobp, Tysnd1, Tyw1, Tyw3, Tyw5, Tzmp1, U2af1, U2af2, U2surp, U90926, Uaca, Uap1, Uap1l1, Uba1, Uba2, Uba3, Uba5,
Uba52, Uba6, Uba7, Ubac1, Ubac2, Ubald1, Ubald2, Ubap1, Ubap2, Ubap2l, Ubash3a, Ubb, Ubc, Ube2a, Ube2b, Ube2c, Ube2d1, Ube2d2a, Ube2d2b, Ube2d3, Ube2e1, Ube2e2, Ube2e3, Ube2f, Ube2fb,
Ube2g1, Ube2g2, Ube2h, Ube2i, Ube2j1, Ube2j2, Ube2k, Ube2l3, Ube2l6, Ube2m, Ube2n, Ube2o, Ube2q1, Ube2q2, Ube2ql1, Ube2r2, Ube2s, Ube2t, Ube2v1, Ube2v2, Ube2w, Ube2z, Ube3a, Ube3b, Ube3c,
Ube4a, Ube4b, Ubfd1, Ubiad1, Ubl3, Ubl4a, Ubl5, Ubl7, Ubn1, Ubn2, Ubp1, Ubqln1, Ubqln2, Ubqln4, Ubr1, Ubr3, Ubr4, Ubr5, Ubr7, Ubtd1, Ubtd2, Ubxn1, Ubxn10, Ubxn11, Ubxn2a,
Ubxn2b, Ubxn4, Ubxn6, Ubxn7, Ubxn8, Uchl1, Uchl3, Uchl5, Uck1, Uck2, Uckl1, Ucp1, Ucp2, Uevld, Ufd1, Ufl1, Ufm1, Ufsp1, Ufsp2, Ugcg, Ugdh, Uggt1, Uggt2, Ugp2, Ugt1a10,
Ugt1a6a, Ugt1a8, Ugt3a1, Ugt8a, Uhmk1, Uhrf1, Uhrf2, Uimc1, Ulbp1, Ulk1, Ulk2, Ulk4, Umad1, Umps, Unc119b, Unc13a, Unc13b, Unc13c, Unc13d, Unc45a, Unc45b, Unc50, Unc5a, Unc5b, Unc5c,
Unc5cl, Unc5d, Unc79, Unc80, Unc93b1, Uncx, Ung, Unk, Unkl, Uox, Upb1, Upf1, Upf2, Upf3a, Upf3b, Upk1b, Upk2, Upk3a, Upk3bl, Upp1, Upp2, Uqcc1, Uqcc2, Uqcc3, Uqcc4,
Uqcc5, Uqcc6, Uqcr10, Uqcr11, Uqcrc1, Uqcrc2, Uqcrfs1, Uqcrh, Uqcrq, Urah, Urb1, Urb2, Urgcp, Uri1, Urm1, Urod, Uros, Usb1, Use1, Usf1, Usf2, Usf3, Ush1g, Uso1, Usp1,
Usp10, Usp11, Usp12, Usp13, Usp14, Usp15, Usp16, Usp17lc, Usp18, Usp19, Usp2, Usp20, Usp21, Usp22, Usp24, Usp25, Usp27x, Usp28, Usp29, Usp3, Usp30, Usp31, Usp32, Usp33, Usp34,
Usp35, Usp36, Usp37, Usp38, Usp39, Usp4, Usp40, Usp42, Usp43, Usp45, Usp46, Usp47, Usp48, Usp49, Usp5, Usp51, Usp53, Usp6nl, Usp8, Usp9x, Uspl1, Ust, Utp11, Utp14a, Utp14b,
Utp15, Utp18, Utp23, Utp25, Utp3, Utp4, Utp6, Uvrag, Uvssa, Uxs1, Uxt, Vac14, Vamp1, Vamp2, Vamp3, Vamp4, Vamp5, Vamp8, Vangl1, Vangl2, Vapa, Vapb, Vars1, Vars2, Vash1,
Vasp, Vat1l, Vav1, Vav2, Vav3, Vax1, Vax2, Vcan, Vcf1, Vcf2, Vcl, Vcpip1, Vcpkmt, Vdac1, Vdac2, Vdac3, Vdr, Vegfa, Vegfb, Vegfc, Veph1, Vezf1, Vezt, Vgf, Vgll2,
Vgll3, Vgll4, Vhl, Vil1, Vim, Vipas39, Vipr1, Vipr2, Virma, Vkorc1, Vkorc1l1, Vldlr, Vma12, Vma21, Vma22, Vmac, Vmn1r215, Vmn1r4, Vmn1r51, Vmn1r69, Vmn2r69, Vmo1, Vmp1, Vopp1, Vpreb1a,
Vpreb1b, Vps13a, Vps13b, Vps13c, Vps13d, Vps16, Vps18, Vps25, Vps26a, Vps26b, Vps26c, Vps28, Vps29, Vps33a, Vps33b, Vps35, Vps35l, Vps36, Vps37a, Vps37b, Vps37c, Vps39, Vps45, Vps4a, Vps4b,
Vps50, Vps51, Vps52, Vps53, Vps54, Vps72, Vps8, Vps9d1, Vrk3, Vrtn, Vsig10, Vsig8, Vsir, Vsnl1, Vstm2a, Vstm2b, Vstm2l, Vstm4, Vsx2, Vta1, Vtcn1, Vti1a, Vti1b, Vwa1, Vwa2,
Vwa3a, Vwa3b, Vwa5a, Vwa5b1, Vwa5b2, Vwa7, Vwa8, Vwc2, Vwc2l, Vwce, Vwde, Vwf, Wac, Wap, Wapl, Wars1, Wars2, Wasf1, Wasf2, Washc1, Washc2, Washc3, Washc4, Washc5, Wasl,
Wbp1, Wbp11, Wbp1l, Wbp2, Wbp2nl, Wbp4, Wdfy1, Wdfy2, Wdfy3, Wdhd1, Wdpcp, Wdr1, Wdr11, Wdr12, Wdr13, Wdr17, Wdr19, Wdr24, Wdr25, Wdr26, Wdr27, Wdr3, Wdr31, Wdr33, Wdr35,
Wdr37, Wdr38, Wdr4, Wdr41, Wdr43, Wdr44, Wdr45, Wdr45b, Wdr46, Wdr47, Wdr48, Wdr5, Wdr53, Wdr54, Wdr59, Wdr6, Wdr62, Wdr7, Wdr70, Wdr72, Wdr73, Wdr74, Wdr75, Wdr76, Wdr77,
Wdr81, Wdr82, Wdr83, Wdr83os, Wdr86, Wdr89, Wdr90, Wdr91, Wdr93, Wdr95, Wdsub1, Wdtc1, Wee1, Wfdc1, Wfdc10, Wfdc11, Wfdc12, Wfdc15a, Wfdc2, Wfdc3, Wfdc5, Wfdc6a, Wfdc6b, Wfdc8, Wfdc9,
Wfikkn2, Wfs1, Whamm, Whr1, Whrn, Wif1, Wipf1, Wipf2, Wipf3, Wipi1, Wipi2, Wiz, Wls, Wmp, Wnk1, Wnk2, Wnk3, Wnk4, Wnt1, Wnt10a, Wnt10b, Wnt11, Wnt16, Wnt2b, Wnt3,
Wnt3a, Wnt4, Wnt5a, Wnt5b, Wnt6, Wnt7a, Wnt7b, Wnt9a, Wnt9b, Wrap53, Wrap73, Wrn, Wrnip1, Wsb1, Wsb2, Wscd1, Wscd2, Wtap, Wtip, Wwc1, Wwc2, Wwox, Wwp1, Wwp2, Wwtr1,
Xab2, Xaf1, Xbp1, Xdh, Xiap, Xkr4, Xkr5, Xkr6, Xkr7, Xkr8, Xkrx, Xlr3c, Xlr4b, Xndc1, Xntrpc, Xpa, Xpc, Xpnpep1, Xpnpep3, Xpo1, Xpo4, Xpo5, Xpo6, Xpo7, Xpot,
Xpr1, Xrcc1, Xrcc3, Xrcc4, Xrcc6, Xrn1, Xrn2, Xrra1, Xtbd1, Xxylt1, Xylb, Xylt2, Yae1d1, Yaf2, Yap1, Yars1, Yars2, Ybx1, Ybx2, Ybx3, Ydjc, Yeats4, Yes1, Yif1a, Yif1b,
Yipf2, Yipf3, Yipf5, Yipf6, Yjefn3, Yju2b, Ykt6, Ylpm1, Yme1l1, Yod1, Ypel1, Ypel2, Ypel3, Ypel5, Yrdc, Ythdc1, Ythdf1, Ythdf2, Ythdf3, Ywhab, Ywhae, Ywhag, Ywhah, Ywhaq, Ywhaz,
Yy1, Yy2, Zan, Zap70, Zar1, Zbed3, Zbed4, Zbed6, Zbp1, Zbtb1, Zbtb10, Zbtb11, Zbtb12, Zbtb14, Zbtb16, Zbtb17, Zbtb18, Zbtb2, Zbtb20, Zbtb21, Zbtb22, Zbtb24, Zbtb25, Zbtb26, Zbtb3,
Zbtb32, Zbtb33, Zbtb34, Zbtb35, Zbtb37, Zbtb38, Zbtb39, Zbtb4, Zbtb40, Zbtb41, Zbtb42, Zbtb44, Zbtb45, Zbtb46, Zbtb47, Zbtb48, Zbtb49, Zbtb5, Zbtb6, Zbtb7a, Zbtb7b, Zbtb7c, Zbtb8a, Zbtb8b, Zbtb8os,
Zbtb9, Zc2hc1a, Zc2hc1c, Zc3h10, Zc3h11a, Zc3h12a, Zc3h12b, Zc3h12c, Zc3h12d, Zc3h13, Zc3h14, Zc3h15, Zc3h18, Zc3h3, Zc3h4, Zc3h6, Zc3h7a, Zc3h8, Zc3hav1, Zc3hav1l, Zc3hc1, Zcchc10, Zcchc12, Zcchc13, Zcchc14,
Zcchc17, Zcchc18, Zcchc2, Zcchc24, Zcchc4, Zcchc7, Zcchc8, Zcchc9, Zcrb1, Zcwpw1, Zdbf2, Zdhhc1, Zdhhc12, Zdhhc13, Zdhhc14, Zdhhc16, Zdhhc17, Zdhhc18, Zdhhc19, Zdhhc2, Zdhhc20, Zdhhc21, Zdhhc23, Zdhhc24, Zdhhc3,
Zdhhc4, Zdhhc5, Zdhhc6, Zdhhc7, Zdhhc8, Zdhhc9, Zeb1, Zeb2, Zer1, Zfand1, Zfand2a, Zfand2b, Zfand3, Zfand4, Zfand5, Zfas1, Zfat, Zfc3h1, Zfhx2, Zfhx3, Zfhx4, Zfp1003, Zfp1006, Zfp101, Zfp105,
Zfp106, Zfp108, Zfp109, Zfp110, Zfp111, Zfp113, Zfp114, Zfp119a, Zfp119b, Zfp12, Zfp120, Zfp141, Zfp142, Zfp143, Zfp146, Zfp148, Zfp157, Zfp169, Zfp174, Zfp182, Zfp184, Zfp185, Zfp2, Zfp202, Zfp207,
Zfp213, Zfp217, Zfp219, Zfp235, Zfp236, Zfp24, Zfp248, Zfp26, Zfp260, Zfp263, Zfp266, Zfp267, Zfp27, Zfp275, Zfp276, Zfp277, Zfp28, Zfp280b, Zfp280d, Zfp281, Zfp282, Zfp286, Zfp287, Zfp292, Zfp296,
Zfp3, Zfp316, Zfp318, Zfp319, Zfp322a, Zfp326, Zfp329, Zfp335, Zfp341, Zfp346, Zfp354a, Zfp354b, Zfp354c, Zfp358, Zfp36, Zfp362, Zfp365, Zfp367, Zfp369, Zfp36l1, Zfp36l2, Zfp37, Zfp382, Zfp383, Zfp384,
Zfp385a, Zfp385b, Zfp385c, Zfp386, Zfp39, Zfp395, Zfp397, Zfp398, Zfp40, Zfp407, Zfp408, Zfp41, Zfp410, Zfp414, Zfp422, Zfp423, Zfp426, Zfp438, Zfp442, Zfp446, Zfp449, Zfp451, Zfp454, Zfp458, Zfp46,
Zfp462, Zfp467, Zfp473, Zfp488, Zfp507, Zfp51, Zfp511, Zfp512, Zfp512b, Zfp513, Zfp516, Zfp518a, Zfp518b, Zfp521, Zfp523, Zfp524, Zfp526, Zfp532, Zfp536, Zfp54, Zfp551, Zfp553, Zfp558, Zfp560, Zfp563,
Zfp566, Zfp568, Zfp57, Zfp574, Zfp575, Zfp579, Zfp58, Zfp580, Zfp583, Zfp592, Zfp593, Zfp597, Zfp598, Zfp60, Zfp605, Zfp606, Zfp607a, Zfp607b, Zfp608, Zfp609, Zfp612, Zfp617, Zfp618, Zfp619, Zfp62,
Zfp622, Zfp623, Zfp628, Zfp629, Zfp637, Zfp638, Zfp639, Zfp64, Zfp641, Zfp644, Zfp646, Zfp647, Zfp648, Zfp652, Zfp653, Zfp654, Zfp655, Zfp661, Zfp663, Zfp664, Zfp667, Zfp668, Zfp672, Zfp68, Zfp687,
Zfp688, Zfp689, Zfp69, Zfp691, Zfp692, Zfp696, Zfp697, Zfp7, Zfp703, Zfp704, Zfp706, Zfp707, Zfp709, Zfp710, Zfp712, Zfp715, Zfp719, Zfp738, Zfp74, Zfp740, Zfp746, Zfp748, Zfp750, Zfp758, Zfp760,
Zfp763, Zfp764, Zfp768, Zfp770, Zfp771, Zfp777, Zfp784, Zfp786, Zfp787, Zfp788, Zfp790, Zfp791, Zfp800, Zfp804a, Zfp804b, Zfp819, Zfp82, Zfp820, Zfp821, Zfp825, Zfp827, Zfp830, Zfp831, Zfp839, Zfp846,
Zfp850, Zfp853, Zfp865, Zfp866, Zfp87, Zfp871, Zfp872, Zfp874b, Zfp879, Zfp882, Zfp9, Zfp91, Zfp92, Zfp93, Zfp930, Zfp932, Zfp935, Zfp936, Zfp938, Zfp94, Zfp942, Zfp943, Zfp944, Zfp945, Zfp946,
Zfp948, Zfp950, Zfp951, Zfp956, Zfp958, Zfp959, Zfp961, Zfp964, Zfp970, Zfp971, Zfp974, Zfp975, Zfp976, Zfp977, Zfp982, Zfp994, Zfp995, Zfpl1, Zfpm1, Zfpm2, Zfr, Zfr2, Zfx, Zfyve16, Zfyve19,
Zfyve21, Zfyve26, Zfyve27, Zfyve28, Zfyve9, Zg16, Zglp1, Zgpat, Zgrf1, Zhx1, Zhx2, Zhx3, Zic3, Zic4, Zic5, Zim1, Zkscan1, Zkscan16, Zkscan17, Zkscan2, Zkscan5, Zkscan6, Zkscan8, Zmat1, Zmat2,
Zmat3, Zmat4, Zmat5, Zmiz1, Zmiz2, Zmym1, Zmym2, Zmym3, Zmym4, Zmym5, Zmym6, Zmynd10, Zmynd11, Zmynd12, Zmynd15, Zmynd19, Zmynd8, Znfx1, Zng1, Znhit1, Znhit3, Znhit6, Znrd2, Znrf1, Znrf2,
Znrf3, Zp2, Zp3, Zpbp, Zpbp2, Zpr1, Zranb1, Zranb2, Zranb3, Zrsr2, Zscan10, Zscan12, Zscan2, Zscan20, Zscan21, Zscan22, Zscan25, Zscan29, Zswim1, Zswim2, Zswim3, Zswim4, Zswim5, Zswim6, Zswim7,
Zswim8, Zswim9, Zup1, Zw10, Zwint, Zxdc, Zyg11a, Zyx, Zzef1, Zzz3
